GO term: microtubule organizing center attachment site
Species: Schizosaccharomyces pombe
Database: Gene Ontology annotations
Description: A region of the nuclear envelope to which a microtubule organizing center (MTOC) attaches; protein complexes embedded in the nuclear envelope mediate direct or indirect linkages between the microtubule cytoskeleton and the nuclear envelope.
Identifier: GO:0034992
Synonyms: MAS; microtubule organising centre attachment site; MTOC attachment site
Parent terms: is a cellular anatomical structure; part of nuclear envelope
Child terms with annotated genes: meiotic nuclear membrane microtubule tethering complex (3); mitotic spindle pole body attachment site (5)
Aspect: cellular component
Evidence codes: IBA biological aspect of ancestor; IDA direct assay

Genes annotated directly (1):
- ima1 (inner nuclear membrane protein Ima1): is active in, IDA PMID:18692466; IBA

Further genes annotated to more specific terms (8):
- cmp7 (ESCRT III complex subunit)
- did4 (ESCRT-III subunit protein DID4)
- ist1 (MVB sorting pathway protein)
- kms1 (protein Kms1)
- kms2 (protein Kms2)
- sad1 (protein Sad1)
- vps24 (ESCRT-III subunit protein VPS24)
- vps32 (ESCRT-III subunit protein Vps32)
